Transcription factor: NKX1-1 (NK1 homeobox 1)
Species: Homo sapiens
Database: ChEA3 tissue library, ovary
Content: genes co-expressed with the factor in samples of this tissue

Co-expressed genes (300):
RP11-5P18.11, MSGN1, MRPS16P3, FGFR3P1, RP11-528A4.3, RP4-800O15.3, DKKL1P1, RP11-636N17.1, RP11-779O18.4, AC005777.3, RP11-345P4.11, LLNLF-191E4.2, VN1R65P, RP11-52B19.8, RNF10P1, RP11-435O11.5, RP11-153F5.2, IGFL1P2, CTB-186H2.2, CTB-83J4.3, RP11-275O4.4, FBP2P1, RP4-560B9.5, RP1-37N7.7, RP11-5P18.3,
RP1-57E3.1, SNRPGP19, RP11-227H4.1, OR5M14P, DUTP5, MTND1P12, RP11-140C18.2, RP11-434D2.8, FGFR1OP2P1, IGLV3-2, HSPE1P24, KRTAP12-3, AC009892.2, AL591704.9, UBE2V1P4, RP11-351N4.4, TEX28P1, TEX28P2, RPS7P2, UBE2V1P8, RP11-294J22.5, RP11-326A19.2, RP11-95P2.4, AC114814.2, ABC12-47043100G14.2,
RPS27P5, RPS27P1, HCG19P, RP11-62L10.1, RP11-375D13.1, PIGPP4, PIGPP3, PIGQP1, AP000358.5, IGLVIV-64, COX6CP18, AC009969.1, PRYP1, RP11-419M24.2, AP006294.2, XXBAC-BPG299F13.15, AP000244.11, HSPE1P23, RP3-419C19.2, RP11-235G24.2, RP11-521P1.1, GU182351.11, RP11-993B23.1, RP11-75N20.2, SMCO4P1,
RP11-408E5.6, RP4-743O11.1, RP11-215I16.1, RP11-656A10.1, MRPL57P1, RP11-111G20.3, CRIP1P4, FTLP19, BOLA3P1, CST12P, RP11-336A10.7, OR5AO1P, HMGN2P22, RP11-19P22.3, BOD1P2, RP1-8B22.2, CTD-2564P9.3, AP006288.1, RP11-767C6.1, SEPTIN14P17, AE000659.41, RP11-430A19.2, RP11-158I3.1, IFNWP15, RP5-891H21.1,
IGLVIV-53, DEFA11P, RP11-710N8.3, VN1R104P, AC090955.5, HMGN1P32, RP11-499P1.1, AC010492.4, RP13-461N9.2, RP1-172B20.6, RP11-456A14.1, RP6-29D12.2, RP11-402P6.2, PDCL2P1, RP11-26F2.2, RP11-480G7.3, OR2A41P, RP11-113D6.3, RP11-348M3.6, RP1-32I10.11, RP11-278L15.4, RP4-680D5.4, OR2AM1P, RP11-162I7.2, AL591704.7,
RP11-745K9.2, TAAR7P, RP11-132E11.3, LCE3B, KRTAP12-1, AC114755.2, CTB-47B8.4, RP11-118M12.1, COX6CP4, AC004866.1, RP13-77O11.12, RP11-541G7.4, RP11-1042B17.4, RP11-265D19.8, RP11-121C1.1, CRIP1P1, IGLVVII-41-1, RP11-515C16.7, IGLV3-15, RP11-349A22.3, RP11-144A16.5, RP11-346K17.3, CYCSP30, RP11-14J7.1, PGBD4P5,
AC140725.8, CYCSP27, IGLVV-66, OR5B15P, NDUFA5P7, RP3-380C13.2, RP1-21P18.1, RP13-34L8.8, RP11-726G23.8, RP11-429G17.2, AC053503.2, AC137675.1, AC097463.2, RP11-32B5.4, RP11-448N11.3, RP11-31A23.1, RP1-269O5.3, RP11-163I18.2, RP11-443C10.3, REREP1Y, TRBJ2-6, RP11-366N18.5, RP11-451H23.2, RP11-390C19.1, RP13-24G8.2,
RPS29P25, RP11-359P14.3, RP11-492L8.1, CU104787.1, RP1-66C13.1, CTD-2027G2.1, WARS2P1, KRTAP19-11P, RP11-168J5.2, RP11-1081K18.1, IGLVI-68, RP4-668E10.2, RP3-354N19.1, CH17-184J24.3, CH17-184J24.4, CH17-220P3.1, CH17-220P3.2, CH17-220P3.3, AF238380.8, LL22NC03-84E4.8, RPS28P1, IGKV3OR2-5, AC087499.8, RP11-38O14.6, RP11-89M20.1,
RP11-521D12.4, AF196972.10, RBMY1J, RP11-281H11.2, IGHVII-1-1, RP11-1437A8.7, RP11-23E10.7, OR10AK1P, IGHVIII-25-1, KRTAP8-3P, CTD-2533K21.1, CTD-3073N11.7, RBMY1F, RP11-586K12.7, CTD-2616J11.15, RP11-408E5.8, RP5-1051D14.2, IGHD2OR15-2A, IGHD2OR15-2B, RP5-1014O16.10, AC107399.1, RP11-609L23.3, RP11-29A2.1, AL645922.1, CR753845.1,
IGHVIII-5-1, CYP3A54P, XKRY, XKRYP7, RP6-166C19.12, RP6-166C19.13, RP6-166C19.15, RP6-166C19.19, RP6-166C19.21, AC005042.1, AC006335.10, AC006335.6, AC006366.3, AC006445.1, AC006499.9, AC007274.2, AC007322.1, AC007322.3, AC007322.5, AC007322.7, AC007742.3, AC007967.2, AC007967.3, AC007967.4, AC008622.1,
AC008641.1, AC009491.2, AC009947.2, AC009947.5, AC010086.1, AC010086.5, AC010141.1, AC010141.4, AC010141.6, AC010141.8, AC010154.2, AC011380.1, AC012363.1, AC015818.6, AC016734.1, AC016991.1, AC018902.1, AC022210.1, AC023274.4, AC026449.1, AC055866.1, AC063956.1, AC063956.2, AC069499.1, AC073130.2,
AC091304.1, AC098784.1, AC104581.1, AC105009.1, AL049872.1, AL135842.1, AL138751.1, AL158839.1, AL162426.1, AL356135.1, AP001888.1, ARL2BPP10, BPY2DP, CASKP1, CDY1, CDY10P, CDY11P, CDY12P, CDY13P, CDY14P, CDY15P, CDY17P, CDY18P, CDY19P, CDY1B
